# REACTOME_TRANSPORT_OF_VITAMINS_NUCLEOSIDES_AND_RELATED_MOLECULES

Organism: Homo sapiens
Source: MSigDB 2026.2.Hs, Reactome pathways

Transport of vitamins, nucleosides, and related molecules

Members (32):
- APOD (apolipoprotein D)
- ARL2 (ARF like GTPase 2)
- ARL2BP (ARF like GTPase 2 binding protein)
- LCN1 (lipocalin 1)
- LCN12 (lipocalin 12)
- LCN15 (lipocalin 15)
- LCN9 (lipocalin 9)
- PDZD11 (PDZ domain containing 11)
- SLC25A4 (solute carrier family 25 member 4)
- SLC25A5 (solute carrier family 25 member 5)
- SLC25A6 (solute carrier family 25 member 6)
- SLC27A1 (solute carrier family 27 member 1)
- SLC27A4 (solute carrier family 27 member 4)
- SLC27A6 (solute carrier family 27 member 6)
- SLC28A1 (solute carrier family 28 member 1)
- SLC28A2 (solute carrier family 28 member 2)
- SLC28A3 (solute carrier family 28 member 3)
- SLC29A1 (solute carrier family 29 member 1 (Augustine blood group))
- SLC29A2 (solute carrier family 29 member 2)
- SLC29A3 (solute carrier family 29 member 3)
- SLC29A4 (solute carrier family 29 member 4)
- SLC33A1 (solute carrier family 33 member 1)
- SLC35A1 (solute carrier family 35 member A1)
- SLC35A2 (solute carrier family 35 member A2)
- SLC35A3 (solute carrier family 35 member A3)
- SLC35B2 (solute carrier family 35 member B2)
- SLC35B3 (solute carrier family 35 member B3)
- SLC35B4 (solute carrier family 35 member B4)
- SLC35C1 (solute carrier family 35 member C1)
- SLC35D1 (solute carrier family 35 member D1)
- SLC35D2 (solute carrier family 35 member D2)
- SLC5A6 (solute carrier family 5 member 6)

Exact source: R-HSA-425397
